# nucleoside metabolic process

Organism: Homo sapiens
Source: miEAA, miRPathDB GO Biological process mature

microRNAs (2):
hsa-miR-34a-5p hsa-miR-3675-5p
